Organism: Homo sapiens
Source: Enrichr library UK Biobank GWAS v1
Set type: genes mapped to variants associated with a trait
Resource: https://www.ukbiobank.ac.uk/tag/gwas/

Genes (92):
ADAM19, ANKFN1, ANKRD50, ARMC2, BCKDK, BTN2A1, C2, CCDC91, CDC123, CEP85, CFDP1, CHRM3, CHRNA3, CITED2, COL21A1, CRHR1, CTSB, ELAVL2, ENSA, ERBB2, EYA2, FBLN5, FBN3, GABBR1, GLIS3,
GSDMC, H2BC11, HHIP, HLA-B, HLA-DQA1, HLA-DQB1, HLX, HMGA1, HOMER2, HORMAD2, HTR4, HYKK, ID4, IER3, IREB2, KANSL1, KCNS3, KLHL3, LLGL2, LRMDA, LST1, MECOM, MEIS1, MICA, MICAL3,
MLLT6, MYPN, NNT, NPNT, NPY, NSF, OR12D2, OR2J3, PRL, PRMT6, PRSS23, RNF32-DT, ROM1, RPP21, SLC17A3, SLC22A31, SLMAP, SPAG17, STAC2, STN1, TBX15, TBX5, TCF7L2, TCP11, TET2,
TNKS, TNS1, TRIM26, TRIM27, TRIM40, TRIM63, TUBB, USP9X, VTA1, WWP2, ZGPAT, ZKSCAN4, ZNF165, ZNF169, ZNF184, ZNF322, ZSCAN31

Set: Forced expiratory volume in 1-second (predicted percentage) 20154 raw
